Organism: Homo sapiens
Source: Harmonizome dataset HPO Gene-Disease Associations
Set type: phenotype
Association: gene-phenotype associations by mapping disease genes to disease phenotypes
Measurement: association by data aggregation

Genes (17):
NR5A1, EIF2B3, FOXL2, DIAPH2, TWNK, EIF2B5, POLG, FMR1, NOBOX, AARS2, LARS2, EIF2B2, EIF2B1, EIF2B4, GALT, FIGLA, POF1B

Gene list: premature ovarian failure
An ovarian disease where ovaries do not produce estrogen despite high levels of circulating gonadotropins in women under 40. (Human Disease Ontology, DOID_5426)
Link: http://compbio.charite.de/hpoweb/showterm?id=HP:0008209
